Organism: Nakaseomyces glabratus CBS 138
Source: Candida Genome Database phenotype annotations

Genes whose perturbation gives this phenotype (1):
- CNH1: null, haploid, classical genetics PMID:20942808

Phenotype: resistance to chemicals: decreased (potassium)
Parent terms: is a resistance to chemicals: decreased
